Organism: Mus musculus
Source: Mouse Genome Informatics, Mammalian Phenotype annotations of single-gene genotypes

Genes whose perturbation gives this phenotype (57):
- Il1b (interleukin 1 beta): Il1b<tm1Lvp>/Il1b<tm1Lvp> PMID:11265638
- Card11 (caspase recruitment domain family, member 11): Card11<m1Btlr>/Card11<m1Btlr>
- Tnfsf11 (tumor necrosis factor (ligand) superfamily, member 11): Tnfsf11<tm1Pngr>/Tnfsf11<tm1Pngr> PMID:9950424
- Bcl2l1 (BCL2-like 1): Bcl2l1<tm1Cant>/Bcl2l1<tm1Cant> PMID:12093873
- Nedd4 (neural precursor cell expressed, developmentally down-regulated 4): Nedd4<Gt(XA209)Byg>/Nedd4<Gt(XA209)Byg> PMID:18931680; Nedd4<Gt(XB398)Byg>/Nedd4<Gt(XB398)Byg> PMID:18931680
- Bhlhe41 (basic helix-loop-helix family, member e41): Bhlhe41<tm1.2Cdon>/Bhlhe41<tm1.2Cdon> PMID:19881507
- Tespa1 (thymocyte expressed, positive selection associated 1): Tespa1<tm1Smoc>/Tespa1<tm1Smoc> PMID:22561606
- Ppp3ca (protein phosphatase 3, catalytic subunit, alpha isoform): Ppp3ca<tm1Jse>/Ppp3ca<tm1Jse> PMID:8627154
- Pou2af1 (POU domain, class 2, associating factor 1): Pou2af1<tm1Pjln>/Pou2af1<tm1Pjln> PMID:17568779
- Vav1 (vav guanine nucleotide exchange factor 1): Vav1<tm1Tyb>/Vav1<tm1Tyb> PMID:14623913; Vav1<tm1Tyb>/Vav1<tm1Tyb> PMID:17923690; Vav1<tm2Bbd>/Vav1<tm2Bbd> PMID:9601639
- Il2rg (interleukin 2 receptor, gamma chain): Il2rg<tm1Wjl>/Y PMID:7697543
- Fcer1g (Fc receptor, IgE, high affinity I, gamma polypeptide): Fcer1g<tm1Tks>/Fcer1g<tm1Tks> PMID:10843660
- Vstm5 (V-set and transmembrane domain containing 5): Vstm5<em1Cdj>/Vstm5<em1Cdj> PMID:30194420
- Carmil2 (capping protein regulator and myosin 1 linker 2): Carmil2<bas>/Carmil2<tm1a(KOMP)Mbp> PMID:23793062; Carmil2<bas>/Carmil2<bas> PMID:23793062
- Nme2 (NME/NM23 nucleoside diphosphate kinase 2): Nme2<Gt(69C10)Cmhd>/Nme2<Gt(69C10)Cmhd> PMID:20884616
- Tnfsf4 (tumor necrosis factor (ligand) superfamily, member 4): Tnfsf4<tm1Shr>/Tnfsf4<tm1Shr> PMID:10626891
- Prkcq (protein kinase C, theta): Prkcq<tm1.1Bai>/Prkcq<tm1.1Bai> PMID:12782715; Prkcq<tm1Litt>/Prkcq<tm1Litt> PMID:10746729; Prkcq<tm1Litt>/Prkcq<tm1Litt> PMID:15528385
- Tnfrsf1b (tumor necrosis factor receptor superfamily, member 1b): Tnfrsf1b<tm1Mwm>/Tnfrsf1b<tm1Mwm> PMID:11739497
- Rap1a (Rap1a member of RAS oncogene family): Rap1a<tm1Tze>/Rap1a<tm1Tze> PMID:16382154
- Btla (B and T lymphocyte associated): Btla<tm1Kmm>/Btla<tm1Kmm> PMID:16237069
- Fpr2 (formyl peptide receptor 2): Fpr2<tm1.2Jimw>/Fpr2<tm1.2Jimw> PMID:20200280
- Bhlhe40 (basic helix-loop-helix family, member e40): Bhlhe40<tm1Tan>/Bhlhe40<tm1Tan> PMID:11668339
- Cd28 (CD28 antigen): Cd28<tm1Mak>/Cd28<tm1Mak> PMID:7688139; Cd28<tm1Shr>/Cd28<tm1Shr> PMID:11285307; Cd28<tm1Jmg>/Cd28<tm1Jmg> PMID:16908623; 5 more
- Coro1a (coronin, actin binding protein 1A): Coro1a<tm1Jpie>/Coro1a<tm1Jpie> PMID:18345003
- Fyb1 (FYN binding protein 1): Fyb1<tm1Gak>/Fyb1<tm1Gak> PMID:11567141
- Prkd2 (protein kinase D2): Prkd2<tm1.1Daca>/Prkd2<tm1.1Daca> PMID:20819079
- Fas (Fas cell surface death receptor): Fas<lpr>/Fas<lpr> PMID:6610701; Fas<lpr>/Fas<lpr> PMID:6609979; Fas<lpr>/Fas<lpr> PMID:6975351
- Tnfrsf9 (tumor necrosis factor receptor superfamily, member 9): Tnfrsf9<tm1Byk>/Tnfrsf9<tm1Byk> PMID:12023342
- Cd74 (CD74 antigen (invariant polypeptide of major histocompatibility complex, class II antigen-associated)): Cd74<tm3Liz>/Cd74<tm3Liz> PMID:11602620; Cd74<tm2Liz>/Cd74<tm2Liz> PMID:11602620
- Pik3cg (phosphatidylinositol-4,5-bisphosphate 3-kinase catalytic subunit gamma): Pik3cg<tm1Pngr>/Pik3cg<tm1Pngr> PMID:10669416
- Orai1 (ORAI calcium release-activated calcium modulator 1): Orai1<Gt(XL922)Byg>/Orai1<Gt(XL922)Byg> PMID:18059270; Orai1<tm1Rao>/Orai1<tm1Rao> PMID:18591248
- Col10a1 (collagen, type X, alpha 1): Col10a1<tm1Ksec>/Col10a1<tm1Ksec> PMID:22692895
- Itk (IL2 inducible T cell kinase): Itk<tm1Litt>/Itk<tm1Litt> PMID:19009524; Itk<tm1Ljb>/Itk<tm1Ljb> PMID:9584150
- Nfkb1 (nuclear factor of kappa light polypeptide gene enhancer in B cells 1, p105): Nfkb1<tm1Brv>/Nfkb1<tm1Brv> PMID:9529315
- Map4k3 (mitogen-activated protein kinase kinase kinase kinase 3): Map4k3<Gt(RRO270)Byg>/Map4k3<Gt(RRO270)Byg> PMID:21983831
- Mgat5 (mannoside acetylglucosaminyltransferase 5): Mgat5<tm1Jwd>/Mgat5<tm1Jwd> PMID:15585841
- Hivep3 (human immunodeficiency virus type I enhancer binding protein 3): Hivep3<tm1Glm>/Hivep3<tm1Glm> PMID:14707112
- Ccl5 (C-C motif chemokine ligand 5): Ccl5<tm1Hso>/Ccl5<tm1Hso> PMID:11890717
- Gadd45b (growth arrest and DNA-damage-inducible 45 beta): Gadd45b<tm1Flv>/Gadd45b<tm1Flv> PMID:14691480
- Sash3 (SAM and SH3 domain containing 3): Sash3<tm1Hlz>/Sash3<tm1Hlz> PMID:16227612
- Cadm1 (cell adhesion molecule 1): Cadm1<Gt(Ayu21-W34)Imeg>/Cadm1<Gt(Ayu21-W34)Imeg> PMID:22084409
- Zap70 (zeta-chain (TCR) associated protein kinase): Zap70<m1Saka>/Zap70<m1Saka> PMID:19841086; Zap70<tm2.1Weis>/Zap70<tm2.1Weis> PMID:19841086
- Cacnb4 (calcium channel, voltage-dependent, beta 4 subunit): Cacnb4<lh>/Cacnb4<lh> PMID:17028169
- Rasgrf2 (RAS protein-specific guanine nucleotide-releasing factor 2): Rasgrf2<tm1Esn>/Rasgrf2<tm1Esn> PMID:17923690
- Sh2d2a (SH2 domain containing 2A): Sh2d2a<tm1Jbs>/Sh2d2a<tm1Jbs> PMID:10587356
- Arhgef6 (Rac/Cdc42 guanine nucleotide exchange factor 6): Arhgef6<tm1Kdf>/Arhgef6<tm1Kdf> PMID:18378701
- Lcp2 (lymphocyte cytosolic protein 2): Lcp2<tm1.1Wz>/Lcp2<tm1.1Wz> PMID:19401562
- Tnfsf14 (tumor necrosis factor (ligand) superfamily, member 14): Tnfsf14<tm1Kpf>/Tnfsf14<tm1Kpf> PMID:12070288
- Malt1 (MALT1 paracaspase): Malt1<tm1Vmd>/Malt1<tm1Vmd> PMID:14576442
- Ccr2 (C-C motif chemokine receptor 2): Ccr2<tm1Ifc>/Ccr2<tm1Ifc> PMID:9366570
- Hrh1 (histamine receptor H1): Hrh1<tm1Wtn>/Hrh1<tm1Wtn> PMID:9989982
- Fyn (Fyn proto-oncogene, Src family tyrosine kinase): Fyn<tm1Sor>/Fyn<tm1Sor> PMID:1387588; Fyn<tm1Rmp>/Fyn<tm1Rmp> PMID:11306441
- Nfkbid (nuclear factor of kappa light polypeptide gene enhancer in B cells inhibitor, delta): Nfkbid<tm1Clay>/Nfkbid<tm1Clay> PMID:17641034
- Dbnl (drebrin-like): Dbnl<Gt(betageo)11Byg>/Dbnl<Gt(betageo)11Byg> PMID:16055701
- Ahnak (AHNAK nucleoprotein): Ahnak<tm1Vtm>/Ahnak<tm1Vtm> PMID:18191595
- Skap1 (src family associated phosphoprotein 1): Skap1<Gt713Lex>/Skap1<Gt713Lex> PMID:17646386
- Cd1d1 (CD1d1 antigen): Cd1d1<tm1.1Boes>/Cd1d1<tm1.1Boes> PMID:19587020

Phenotype: decreased interleukin-2 secretion
reduction in the production or release of a soluble substance elaborated by antigen- or mitogen-stimulated T-cells which induces DNA synthesis in naive lymphocytes
Identifier: MP:0008688
Synonyms: decreased IL-2 secretion; decreased IL2 secretion; decreased interleukin II secretion; decreased interleukine 2 secretion; decreased lymphocyte mitogenic factor secretion; decreased Ro-23-6019 secretion
Parent terms: is a abnormal interleukin-2 secretion
